Organism: Homo sapiens
Source: miEAA, miRPathDB GO Molecular function mature

microRNAs (1):
hsa-miR-218-5p

microRNA set: proton-transporting ATPase activity rotational mechanism
